# chr3 72141037 72141117

Organism: Rattus norvegicus
Source: miEAA, miRBase Cluster precursor

microRNAs (2):
rno-mir-130a, rno-mir-3590
